INHAT complex
Homo sapiens, HGNC gene groups

Identifier: HGNC group 1658

Members (2):
- ANP32A (acidic nuclear phosphoprotein 32 family member A)
- SET (SET nuclear proto-oncogene)
